Enteroviral hepatitis
Homo sapiens, Human Phenotype Ontology gene annotations

Inflammation of the liver due to infection with enterovirus.

Identifier: HP:0001412
Parent terms: is a Viral hepatitis

Genes with this phenotype in their diseases (1):
- BTK (Bruton tyrosine kinase): Bruton-type agammaglobulinemia (OMIM:300755); isolated growth hormone deficiency type III (OMIM:307200)
